DLX4 (distal-less homeobox 4)
Homo sapiens, ChEA3 tissue library, hematopoietic

Content: genes co-expressed with the factor in samples of this tissue

Co-expressed genes (300):
STK11IP, RP11-429P7.1, ADM5, HOXA13, RP4-654C18.1, HMX2, CTA-150C2.20, TLDC2, DLX5, OR1F2P, BARX1, NKX3-2, FCRLB, PLK5, KIRREL2, ZIC2, PLA2G12AP1, HMX3, TAS2R2, ASCL3, LMAN1L, TUBB8P5, CA15P2, CPXCR1, VN1R92P,
PRAMEF10, SPANXN3, USP9YP27, IGHVIII-67-2, CYCSP8, OR10J7P, PGAM1P9, RP11-272G22.1, CT476828.1, CT476828.10, CT476828.12, CT476828.13, CT476828.14, CT476828.16, CT476828.17, CT476828.18, CT476828.19, CT476828.2, CT476828.23, CT476828.24, CT476828.25, CT476828.3, CT476828.4, CT476828.6, CT476828.9,
RP11-93K22.7, AC006133.7, CST11, SLC20A1P1, OR2M7, DPP3P1, RP11-201K10.3, RAB28P3, AQP12A, RP11-56P9.8, FSHB, OR4D10, RP11-7G12.2, DUX4L8, EEF1A1P40, ASS1, SOX3, PNLIP, DUSP5P1, RP11-795A2.3, MTND4P31, RP11-118M12.1, SSU72L4, VN1R34P, RP11-305A4.5,
RP13-26D14.2, ADAM3B, MTHFR, OR11K2P, PLPPR3, FAM166AP9, NKX2-2, MBD3L4, C11orf16, GLT8D1, GSTM3P1, CAMSAP3, TRBV25OR9-2, SLC22A7, PPP1R27, SLC9B1P3, CERS1, H2AB3, SP9, ONECUT2, DUX4L20, DUX4L22, DUX4L23, DUX4L24, RP11-852E15.1,
C2CD4D, DUX4L25, RP11-81M19.3, CLUHP5, NSMF, RP11-275N1.3, HNRNPCP9, CH507-236L23.5, RP11-756P10.3, TSKS, INCENP, DBX2, DLX1, WNT6, EEF2, RP11-64D22.5, EPOP, LGR4, AQP12B, SRP72P2, IRX3, YBX1P5, CIAO1, APOC2, RP11-350O14.18,
RP11-927P21.11, MTCYBP31, LPCAT1, ARSDP1, TMEM139, EEF1A1P5, CH507-9B2.9, MBD3L3, WNT10B, PPATP2, CDC37, GMPSP1, RPL4, TRIM51DP, HNRNPDLP4, OR4U1P, RP11-809H16.3, NKD2, RP11-417N10.5, CTD-3074O7.7, UQCRFS1P2, PAX2, CICP11, OR10H3, RP11-707M1.7,
PGAM1, EIF4A1, AC007742.3, ELOCP26, OCSTAMP, ASPNAT, PRELID2P1, ETV2, SCML2P1, HM190170.1, DHX9P1, HEPACAM2, ATRN, NEUROG3, RP11-382A20.1, SLC25A10, RP11-404F10.6, MTND5P18, PTBP1, HS6ST2, CBX8, NTSR1, RP11-572M11.2, XXBAC-BPG32J3.22, HOXD3,
LINGO1, RP11-294C11.3, CHERP, RPS2, RP11-723O4.3, CCAR2, PABPC1, SENP3, U2AF2, RP11-5A19.5, TRIM64DP, KCNQ3, STAC3, UBE2SP1, BOP1, NOP14, SPTLC1P3, FIBCD1, SCRIB, RPS2P25, RP11-108F13.2, RET, PHB1P20, SLC39A7, ANKRD63,
NF1P12, KHSRP, LETM1P2, EBLN1, CLEC9A, NCLN, RP11-62H7.3, SPATA16, KLHL17, ISOC2, SDR9C7, SLC4A11, CYC1, ALG5, TELO2, OR7E129P, RP11-478C6.2, KIFC2, LRFN4, RP11-37J13.1, CTD-2355J17.2, RPP25, FAM209B, SSBP4, SDC2,
VARS1, EPB41L3, RP11-520H14.1, DUSP9, ANHX, MLLT1, ORAI2, PSAT1, HOXA11, TOMM40, EIF5A, TP73, PRSS38, GFER, RP11-748L13.7, MYBPH, AC008065.1, SLC16A6P1, RPSAP55, NACC1, RP11-506H20.2, ITGAL, LMNB2, PCBP3, AK2,
GOLGA8N, RPL6, P4HB, GJD3, ACTG1, SEMA3G, MMS19, TMEM202, AP000797.1, GRIN2D, FLRT1, ZBTB12, HNRNPL, OPLAH, ELOCP22, CLUH, TOMM20, WBP1LP2, HMGCS2, RP5-1024G6.9, RCOR2, EEF1A2, INPPL1, CHST4, GANAB,
C2CD4C, CCDC106, KLF16, HSPA8P18, KCNC3, DAZAP1, BAG6, CLEC11A, INO80B-WBP1, NELFB, HNRNPUL1, TMEM102, SLC52A2, LMNB1, TIFAB, PRPF19, GDF1, COL2A1, IFNA13, OR1F1, UNC93B1, WDR5, AGRN, RPS9, RPL36AP35
